PI4KIIIbeta-IN-9
Homo sapiens, Probes & Drugs

Targets (4):
- PIK3C2G (phosphatidylinositol-4-phosphate 3-kinase catalytic subunit type 2 gamma): cellular pActivity 6.0
- PIK3CA (phosphatidylinositol-4,5-bisphosphate 3-kinase catalytic subunit alpha): cellular pActivity 5.7
- PIK3CD (phosphatidylinositol-4,5-bisphosphate 3-kinase catalytic subunit delta): biochemical pActivity 6.82
- PIK3CG (phosphatidylinositol-4,5-bisphosphate 3-kinase catalytic subunit gamma): cellular pActivity 5.98
